# mmu-miR-743b-5p

Organism: Mus musculus
Source: DIANA-TarBase v9

Targets supported by HITS-CLIP (4):
- Syne3 (spectrin repeat containing, nuclear envelope family member 3)
- Ccr8 (C-C motif chemokine receptor 8)
- Timm17a (translocase of inner mitochondrial membrane 17a)
- Cat (catalase)
